GO term: mitochondrial translational elongation
Species: Candida albicans SC5314
Database: Gene Ontology annotations
Description: The successive addition of amino acid residues to a nascent polypeptide chain during protein biosynthesis in a mitochondrion.
Identifier: GO:0070125
Synonyms: mitochondrial translation elongation
Parent terms: is a translational elongation; part of mitochondrial translation
Aspect: biological process
Evidence codes: IBA biological aspect of ancestor; ISM sequence model; ISS sequence or structural similarity

Genes annotated directly (32):
- CAALFM_C113060CA (uncharacterized protein): involved in, IBA
- tA(UGC)3mt: acts upstream of or within, ISM PMID:9023104; ISS PMID:15449175
- tC(GCA)3mt: acts upstream of or within, ISM PMID:9023104; ISS PMID:15449175
- tD(GUC)8mt: acts upstream of or within, ISM PMID:9023104; ISS PMID:15449175
- tE(UUC)8mt: acts upstream of or within, ISM PMID:9023104; ISS PMID:15449175
- tE(UUC)9mt: acts upstream of or within, ISM PMID:9023104; ISS PMID:15449175
- tF(GAA)6mt: acts upstream of or within, ISM PMID:9023104; ISS PMID:15449175
- tG(UCC)3mt: acts upstream of or within, ISM PMID:9023104; ISS PMID:15449175
- tH(GUG)4mt: acts upstream of or within, ISM PMID:9023104; ISS PMID:15449175
- tH(GUG)5mt: acts upstream of or within, ISM PMID:9023104; ISS PMID:15449175
- tI(GAU)1mt: acts upstream of or within, ISM PMID:9023104; ISS PMID:15449175
- tK(UUU)6mt: acts upstream of or within, ISM PMID:9023104; ISS PMID:15449175
- tK(UUU)7mt: acts upstream of or within, ISM PMID:9023104; ISS PMID:15449175
- tL(UAA)6mt: acts upstream of or within, ISM PMID:9023104; ISS PMID:15449175
- tL(UAA)7mt: acts upstream of or within, ISM PMID:9023104; ISS PMID:15449175
- tL(UAG)1mt: acts upstream of or within, ISM PMID:9023104; ISS PMID:15449175
- tM(CAU)5mt: acts upstream of or within, ISM PMID:9023104; ISS PMID:15449175
- tM(CAU)6mt: acts upstream of or within, ISM PMID:9023104; ISS PMID:15449175
- tN(GUU)5mt: acts upstream of or within, ISM PMID:9023104; ISS PMID:15449175
- tP(UGG)6mt: acts upstream of or within, ISM PMID:9023104; ISS PMID:15449175
- tQ(UUG)6mt: acts upstream of or within, ISM PMID:9023104; ISS PMID:15449175
- tR(ACG)3mt: acts upstream of or within, ISM PMID:9023104; ISS PMID:15449175
- tR(UCU)6mt: acts upstream of or within, ISM PMID:9023104; ISS PMID:15449175
- tS(GCU)3mt: acts upstream of or within, ISM PMID:9023104; ISS PMID:15449175
- tS(UGA)4mt: acts upstream of or within, ISM PMID:9023104; ISS PMID:15449175
- tT(UGU)3mt: acts upstream of or within, ISM PMID:9023104; ISS PMID:15449175
- tT(UGU)4mt: acts upstream of or within, ISM PMID:9023104; ISS PMID:15449175
- TUF1 (translation elongation factor Tu): involved in, IBA
- tV(UAC)2mt: acts upstream of or within, ISM PMID:9023104; ISS PMID:15449175
- tW(UCA)1mt: acts upstream of or within, ISM PMID:9023104; ISS PMID:15449175
- tY(GUA)5mt: acts upstream of or within, ISM PMID:9023104; ISS PMID:15449175
- tY(GUA)6mt: acts upstream of or within, ISM PMID:9023104; ISS PMID:15449175
